GO term: negative regulation of synapse organization
Species: Mus musculus
Database: Gene Ontology annotations
Description: Any process that stops, prevents or reduces the frequency, rate or extent of synapse organization.
Identifier: GO:1905809
Synonyms: down regulation of synapse development; down regulation of synapse organisation; down regulation of synapse organization; down-regulation of synapse development; down-regulation of synapse organisation; down-regulation of synapse organization
Parent terms: is a regulation of synapse organization; is a negative regulation of cellular component organization
Regulates: negatively regulates synapse organization
Child terms with annotated genes: negative regulation of synapse assembly (15); negative regulation of postsynaptic membrane organization (1); negative regulation of neuromuscular junction development (2); negative regulation of synapse maturation (3)
Aspect: biological process
Evidence codes: IEA electronic annotation; ISO sequence orthology

Genes annotated directly (2):
- Mdga2 (MAM domain containing glycosylphosphatidylinositol anchor 2): involved in, ISO
- Pgrmc1 (progesterone receptor membrane component 1): involved in, ISO; IEA

Further genes annotated to more specific terms (20):
Nfatc4, Dkk1, Cbln1, Ptpn13, Ptn, Ptk2, Epha7, Neurod2, Rhoa, Wnt5a, Clstn3, Slit1, Gsk3b, App, Negr1, Arhgef15, Robo1, Apoe, Tlr2, Mdga1
